Organism: Bos taurus
Source: Gene Ontology annotations
Aspect: biological process
Evidence codes: IEA electronic annotation

Genes annotated directly (1):
- CDC20 (cell division cycle 20): involved in, IEA

GO term: metaphase/anaphase transition of meiosis I
The cell cycle process in which a cell progresses from metaphase to anaphase as part of meiosis I.
Identifier: GO:1990949
Synonyms: meiosis I metaphase/anaphase transition
Parent terms: is a metaphase/anaphase transition of meiotic cell cycle; is a meiosis I cell cycle process
